Organism: Saccharomyces cerevisiae S288C
Source: Alliance of Genome Resources disease annotations
Evidence codes: IEA electronic annotation

Associated genes (1):
- TRZ1 (tRNase Z): implicated via orthology, IEA based on ELAC2 (Hsa), RNaseZ (Dme)

Disease: combined oxidative phosphorylation deficiency 17
A combined oxidative phosphorylation deficiency characterized by onset in the first years of life of severe hypertrophic cardiomyopathy that has material basis in homozygous or compound heterozygous mutation in the ELAC2 gene on chromosome 17p12.
Identifier: DOID:0111496
Synonyms: COMBINED OXIDATIVE PHOSPHORYLATION DEFECT TYPE 17; COXPD17
Parent terms: is a autosomal recessive disease; is a combined oxidative phosphorylation deficiency
